# DEAF1 (DEAF1 transcription factor)

Organism: Homo sapiens
Source: ChEA3 tissue library, endocrine glands
Content: genes co-expressed with the factor in samples of this tissue

Co-expressed genes (300):
CD81, PRPF6, PATZ1, GHDC, SNTA1, ABHD12, CCDC61, BEND5, TRADD, MMP28, CRIP2, DRC4, GFRA2, ALDH1A1, SLC6A13, CHST10, SLC38A10, CPQ, EVA1C, LRRC23, PDE9A, NFKBIL1, PEF1, USP11, DYNC2I2,
CLDN3, EFEMP2, SF3B2, PPM1M, VSIG2, PDK2, LHPP, RFXANK, CFAP36, MBTPS1, CORO1B, KLHL22, NHERF2, RFTN1, ZDHHC1, MAP3K11, BCAM, HYAL2, FOXP4, ECI1, TNFSF12, HHAT, PTPRA, LTBP3, CHST14,
KAT8, GGT5, ABHD14B, SETD3, GPR108, AAMP, SMPD1, DLX3, AIF1L, ISLR, HAAO, GNL1, TMEM141, RASGEF1C, MBD2, STK25, ACBD4, VEGFC, DNAJB2, SART1, TMEM9B, FKBP8, EIF3L, CIRBP, RNF187,
HYI, PLEKHA4, BCL7C, CLPTM1L, ECSCR, TMEM25, AC012314.1, AC012314.2, AC012314.3, AC012314.4, AC012314.5, AC012314.6, GTPBP6, ZBTB42, CLIC3, STRADA, TSEN34, KLHDC9, HEXIM2, COL18A1, EPS8L2, ARAP1, SDC2, TMEM129, AIP,
PDE1A, RUSF1, IFT140, ALKAL1, SLC22A17, MXD4, PRUNE1, XAB2, MEN1, PRKCSH, ZBED2, KATNB1, EEF1G, KDM1B, TMEM204, ATOH8, ST6GALNAC2, ZMIZ1, GGT1, CNDP2, HNRNPUL2, STUB1, ANXA11, C11orf52, UBTF,
MED29, PCDH12, JUP, RNF167, CNOT12, TSTD1, TAF6L, CTBP1, FUCA1, CERS4, NMRAL1, LMF2, GRID1, ASMTL, THRA, LSR, UCK1, SCYL1, CCDC85B, LAD1, DRC11, GLG1, PEX6, GANAB, TMEM43,
FAHD2A, SACK1H, MIER2, B3GALT6, TLE5, RNPEP, FOLR1, TXNDC11, CPE, MFSD6L, INO80B-WBP1, RAP1GAP, AGPAT1, PYGB, TSPAN4, SCRN2, SFTPD, TPRG1L, ERP27, RPL9P8, BBOX1, B3GNT9, TMEM171, PLS3, CASTOR1,
GAL3ST3, WDR86, PCP4, PLCD1, DDX41, NUDT8, SPATA20, ZBTB7C, RIOX2, RAB11B, NAA80, KEAP1, CRYGN, NPEPL1, PNPLA7, PPP6R2, TMEM125, PALM, NUPR1, DHRS13, RNF128, CAPN1, C1QTNF5, TSPO, TMEM94,
ZNF76, ZNF777, LEMD2, CHPF, SURF1, MVB12B, SLC43A3, RBPMS, HSPA1L, SLC20A2, HHEX, CYBRD1, ARFGAP2, PGAP3, TCTA, MXRA8, TMEM87A, MYH14, NCSTN, KLRG2, PPIB, TMED3, NPAS1, ZNF580, USP20,
TRAPPC3, APMAP, KRT18, FBXL5, COL16A1, MACROD1, INPP5K, SLC35D2, PYROXD2, DNAJC30, CCNI, NRGN, GJD3, KCTD15, COXFA4L2, EPCAM, WWC3, TMT1A, IGFALS, CAV2, F8A1, SUSD2, PPFIBP2, PLD2, ITPK1,
FMOD, ZNF319, GALNT17, BMP7, HIRA, EEF1D, DDX54, MAPKAPK3, AGPAT2, NAPRT, MMP15, GGT7, S100A6, PMF1, TOM1L2, SGF29, RBM15B, ESAM, VAV2, ADAM15, CHI3L2, ZNF219, KCTD10, PRR15L, CTDSP1,
PRAG1, ENPP5, IGFBP6, MXRA7, IGSF8, INTS10, ELMO3, GSDMD, CASC3, TTC7A, GCK, PAK1, ATP13A1, PNMA6A, TAB1, SKI, RAB25, ID1, PEBP4, CCDC106, SMARCD2, EPB41L4B, DAP, GNB2, TPT1
